Tietz syndrome
Rattus norvegicus, Rat Genome Database disease ontology annotations

A syndrome that is characterized by congenital profound bilateral sensorineural hearing loss and generalized albino-like hypopigmentation of skin, eyes and hair that has material basis in mutation in the MITF gene on chromosome 3p13.

Identifier: DOID:0090002
Synonyms: albinism and complete nerve deafness; albinism-deafness of Tietz; hypopigmentation-deafness of Tietz; TADS; Tietz albinism-deafness syndrome
Parent terms: is a oculocutaneous albinism; is a autosomal dominant disease; is a syndrome; is a Deafness
Evidence codes: ISO sequence orthology; ISS sequence or structural similarity

Genes annotated directly (1):
- Mitf (melanocyte inducing transcription factor): ISO from CTD; ISO from OMIM; ISO from ClinVar PMID:10578055; 1 more
